# BL922 (CUL9)

Organism: Homo sapiens
Source: Harmonizome dataset NURSA Protein Complexes
Set type: protein complex
Association: protein-protein complex associations by identification of protein in complex recovered using IP-MS
Measurement: protein complex by immuno-precipitation followed by mass spectrometry

Genes (188):
NUDT21, ENO3, EEF1B2P3, HNRNPUL1, HSP90B1, EEA1, YWHAG, ACTG1, PCMT1, CLTCL1, KARS1, DDX46, TUBA3E, EIF3B, NUCLEOLIN, IQGAP1, TARDBP, RPL7A, TUBB6, VIM, ACTC1, TAPBP, HNRNPM, DDX5, RPS27A,
PRDX2, RPL24, EHMT2, SEC16A, HNRNPA1, QARS, SYNCRIP, PAN3, CLTC, EPPK1, EEF1D, PSMB3, PARP1, RARS1, XRCC6, EEF1A1, PAN2, TKT, RANBP9, DDB1, TUBB3, DARS1, RPL22, RFC2, CSTA,
RPS16, RPL19, ENO1, DSP, MYL12A, CUL9, EEF1A2, POLR1C, PSMB2, TUBB4B, PCBP3, CLPP, ASF1B, ACTN4, DROSHA, TPM3, MYL9, PEBP1, RPS7, NDRG1, MTAP, DCD, HNRNPF, USP19, PFKP,
TRIM28, TUBA1C, YWHAZ, DYNC1H1, ACTB, CRYBG1, IARS1, AARS1, ACTG2, EIF3L, MRPL49, EEF2, PSMB5, PFN1, AHNAK, TUBB2A, HRNR, ALYREF, SPTBN1, PRKDC, RPSA, H2AC8, HSPA6, RPS14, RPS19,
PCNA, NHP2, TRIM21, MARS1, KIF1B, UBA1, CAD, PRDX1, CCAR2, H2BC10, FLNB, RBM43, RPL23A, JUP, TOP2A, COPB2, EIF2S1, PSMA5, CCT2, SNRPB2, RPS3A, TRAFD1, SMC4, HSPA4, GTF2I,
RPL18, CAPRIN1, EPRS1, HNRNPD, SNRPD1, THAP4, ELOB, RPL29, SRP14, RPLP2, CCT4, YBX1, EXOSC8, GAPDH, DHX9, XPOT, TUBA1B, PGAM1, FLNA, POLDIP3, ALDOA, HSPB1, S100A9, SMC2, RPS13,
RPL7, SRPK1, CLINT1, VARS1, RPLP0, LARS1, SERPING1, TRIP13, RFC4, RFC3, MYH9, EEF1G, MYL6, EIF2S3, MRPL12, EIF3CL, RPL11, RPS20, RPS3, HSP90AA1, DSG1, HNRNPU, TUBB, INF2, CEP85,
PGK1, RBBP7, STIP1, CCT8, CDSN, HSP90AB1, RUVBL2, HSPA1B, TBL3, EXOSC6, HSPA8, ZNF227, HSPA5
